Disease: uterine cancer
Species: Mus musculus
Database: Rat Genome Database disease ontology annotations
Description: A female reproductive organ cancer that is located in the uterus.
Identifier: DOID:363
Synonyms: CA - cancer of uterus; cancer of the uterus; cancer of uterus; malignant neoplasm of body of uterus; malignant neoplasm of uterus; malignant uterine tumor
Parent terms: is a female reproductive organ cancer; is a Uterine Neoplasms
Child terms with annotated genes: endometrial cancer (8112); placenta cancer (7); cervical cancer (6197); uterine carcinoma (48); uterine corpus cancer (9001)
Further genes annotated only to more specific terms: 10768
Evidence codes: IAGP association of genotype and phenotype; ISO sequence orthology

Genes annotated directly (7):
- Aurka (aurora kinase A): susceptibility, ISO PMID:17599395
- Ebag9 (estrogen receptor-binding fragment-associated gene 9): ISO PMID:16842844
- H19 (H19, imprinted maternally expressed transcript): disease progression, ISO PMID:15618002
- Hmga1 (high mobility group AT-hook 1): IAGP from MouseDO
- Klk10 (kallikrein related-peptidase 10): ISO PMID:16647913
- L1cam (L1 cell adhesion molecule): severity, ISO PMID:13678974
- Letmd1 (LETM1 domain containing 1): ISO PMID:12879013
